Bardet-Biedl syndrome 22
Homo sapiens, GenCC gene-disease validity submissions

Identifier: MONDO:0014926

Genes (1):
- IFT74 (intraflagellar transport 74): limited (autosomal recessive, Labcorp Genetics (formerly Invitae)) PMID:27486776 PMID:32144365; definitive (autosomal recessive, G2P) PMID:27486776 PMID:32144365
